Organism: Bos taurus
Source: Gene Ontology annotations
Aspect: molecular function
Evidence codes: IBA biological aspect of ancestor; IDA direct assay; IEA electronic annotation; ISS sequence or structural similarity

Genes annotated directly (7):
- MYL12A (myosin, light chain 12A, regulatory, non-sarcomeric): contributes to, IDA PMID:24072716
- MYL6 (myosin light chain 6): enables, ISS; IBA
- MYO9B (myosin IXB): enables, IEA; IBA
- MYO1D (myosin ID): enables, ISS; IBA
- MYO9A (myosin IXA): enables, IEA
- MYH14 (myosin heavy chain 14): contributes to, IEA | enables, IEA
- MYO10 (myosin X): enables, IDA PMID:11457842; IDA PMID:15705568

Genes annotated directly: enables, IBA; IEA (5):
MYH7 MYH9 MYO3A MYO3B MYO7A

Genes annotated directly: enables, IBA (11):
- MYH1 (myosin heavy chain 1)
- MYH10 (myosin heavy chain 10)
- MYH2 (myosin heavy chain 2)
- MYH4 (myosin heavy chain 4)
- MYH8 (myosin heavy chain 8)
- MYL1 (myosin light chain 1)
- MYO1A (myosin IA)
- MYO1C (myosin IC)
- MYO1F (myosin IF)
- MYO5C (myosin VC)
- MYO6 (myosin VI)

Further genes annotated to more specific terms (1):
- MYO19 (myosin XIX)

GO term: microfilament motor activity
A motor activity that generates movement along a microfilament, driven by ATP hydrolysis.
Identifier: GO:0000146
Synonyms: actin filament motor activity; actin-activated ATPase activity; actin-dependent ATPase activity; actin-filament motor activity
Parent terms: is a cytoskeletal motor activity; is a polypeptide conformation or assembly isomerase activity; is a ATP-dependent activity
Child terms with annotated genes: plus-end directed microfilament motor activity (3)
